TFCP2L1
Homo sapiens, Harmonizome dataset Pathway Commons Protein-Protein Interactions

transcription factor CP2-like 1.  (NCBI Entrez Gene Database, 29842)

Link: http://www.ncbi.nlm.nih.gov/gene/29842
Set type: interacting protein
Association: protein-protein associations from low-throughput or high-throughput protein-protein interaction data
Measurement: association by data aggregation

Genes (75):
- SP1 (Sp1 transcription factor)
- ZNF462 (zinc finger protein 462)
- NR2F2 (nuclear receptor subfamily 2 group F member 2)
- PPP6R3 (protein phosphatase 6 regulatory subunit 3)
- RAN (RAN, member RAS oncogene family)
- EHMT2 (euchromatic histone lysine methyltransferase 2)
- HDAC2 (histone deacetylase 2)
- ZZZ3 (zinc finger ZZ-type containing 3)
- HMGB1 (high mobility group box 1)
- SMARCC2 (SWI/SNF related BAF chromatin remodeling complex subunit C2)
- BRD7 (bromodomain containing 7)
- SIN3B (SIN3 transcription regulator family member B)
- SP3 (Sp3 transcription factor)
- THYN1 (thymocyte nuclear protein 1)
- USF2 (upstream transcription factor 2, c-fos interacting)
- PRDM16 (PR/SET domain 16)
- NGEF (neuronal guanine nucleotide exchange factor)
- TERF2IP (TERF2 interacting protein)
- NFATC2 (nuclear factor of activated T cells 2)
- SMARCE1 (SWI/SNF related BAF chromatin remodeling complex subunit E1)
- HMGB2 (high mobility group box 2)
- SMARCB1 (SWI/SNF related BAF chromatin remodeling complex subunit B1)
- MDC1 (mediator of DNA damage checkpoint 1)
- CLOCK (clock circadian regulator)
- INO80E (INO80 complex subunit E)
- ARID2 (AT-rich interaction domain 2)
- CABIN1 (calcineurin binding protein 1)
- HMGB3 (high mobility group box 3)
- HDAC1 (histone deacetylase 1)
- S100A8 (S100 calcium binding protein A8)
- BTAF1 (B-TFIID TATA-box binding protein associated factor 1)
- UHRF2 (ubiquitin like with PHD and ring finger domains 2)
- PCNA (proliferating cell nuclear antigen)
- MBD2 (methyl-CpG binding domain protein 2)
- VRK1 (VRK serine/threonine kinase 1)
- CTBP1 (C-terminal binding protein 1)
- NR2F1 (nuclear receptor subfamily 2 group F member 1)
- PARP2 (poly(ADP-ribose) polymerase 2)
- WIZ (WIZ zinc finger)
- ZNF335 (zinc finger protein 335)
- SAP130 (Sin3A associated protein 130)
- DDX39B (DExD-box helicase 39B)
- MTCL3 (MTCL family member 3)
- MTA3 (metastasis associated 1 family member 3)
- BRCA1 (BRCA1 DNA repair associated)
- YEATS2 (YEATS domain containing 2)
- ZHX3 (zinc fingers and homeoboxes 3)
- ZBTB7B (zinc finger and BTB domain containing 7B)
- ARID1A (AT-rich interaction domain 1A)
- TOPBP1 (DNA topoisomerase II binding protein 1)
- HPF1 (histone PARylation factor 1)
- NAV3 (neuron navigator 3)
- CHRAC1 (chromatin accessibility complex subunit 1)
- NFIA (nuclear factor I A)
- POLE2 (DNA polymerase epsilon 2, accessory subunit)
- CTCF (CCCTC-binding factor)
- RAD50 (RAD50 double strand break repair protein)
- TTF2 (transcription termination factor 2)
- MDM2 (MDM2 proto-oncogene)
- PKNOX1 (PBX/knotted 1 homeobox 1)
- UBP1 (upstream binding protein 1)
- ESRRA (estrogen related receptor alpha)
- ZBTB7A (zinc finger and BTB domain containing 7A)
- NFIC (nuclear factor I C)
- MIDEAS (mitotic deacetylase associated SANT domain protein)
- APEX1 (apurinic/apyrimidinic endodeoxyribonuclease 1)
- DNTTIP1 (deoxynucleotidyltransferase terminal interacting protein 1)
- EHMT1 (euchromatic histone lysine methyltransferase 1)
- CKAP5 (cytoskeleton associated protein 5)
- GTF2I (general transcription factor IIi)
- RBM8A (RNA binding motif protein 8A)
- NR2F6 (nuclear receptor subfamily 2 group F member 6)
- TFCP2 (transcription factor CP2)
- TERF2 (telomeric repeat binding factor 2)
- TFAP4 (transcription factor AP-4)
